Phenotype: Bony paranasal bossing
Species: Homo sapiens
Database: Human Phenotype Ontology gene annotations
Identifier: HP:0004407
Parent terms: is a Fullness of paranasal tissue

Genes with this phenotype in their diseases (2):
- ANKH (ANKH inorganic pyrophosphate transport regulator): craniometaphyseal dysplasia, autosomal dominant (OMIM:123000, 4/4)
- GJA1 (gap junction protein alpha 1): craniometaphyseal dysplasia, autosomal recessive (OMIM:218400)
